actin filament
Homo sapiens, Harmonizome dataset GO Cellular Component Annotations 2015

A filamentous structure formed of a two-stranded helical polymer of the protein actin and associated proteins. Actin filaments are a major component of the contractile apparatus of skeletal muscle and the microfilaments of the cytoskeleton of eukaryotic cells. The filaments, comprising polymerized globular actin molecules, appear as flexible structures with a diameter of 5-9 nm. They are organized into a variety of linear bundles, two-dimensional networks, and three dimensional gels. In the cytoskeleton they are most highly concentrated in the cortex of the cell just beneath the plasma membrane. (Gene Ontology, GO_0005884)

Link: http://amigo.geneontology.org/amigo/term/GO:0005884
Set type: cellular component

Genes (52):
- BIN3 (bridging integrator 3)
- RAC1 (Rac family small GTPase 1)
- CORO1A (coronin 1A)
- TSC1 (TSC complex subunit 1)
- WIPF1 (WAS/WASL interacting protein family member 1)
- AIF1L (allograft inflammatory factor 1 like)
- PALLD (palladin, cytoskeletal associated protein)
- FLNA (filamin A)
- HCK (HCK proto-oncogene, Src family tyrosine kinase)
- ARHGAP6 (Rho GTPase activating protein 6)
- TFPT (TCF3 fusion partner)
- AMOT (angiomotin)
- ANKRD26 (ankyrin repeat domain 26)
- ACTR3 (actin related protein 3)
- SH2B2 (SH2B adaptor protein 2)
- FYN (FYN proto-oncogene, Src family tyrosine kinase)
- MARK2 (microtubule affinity regulating kinase 2)
- IQGAP1 (IQ motif containing GTPase activating protein 1)
- RAC2 (Rac family small GTPase 2)
- ACTN3 (actinin alpha 3)
- ACTN2 (actinin alpha 2)
- DNAJA3 (DnaJ heat shock protein family (Hsp40) member A3)
- MYO1B (myosin IB)
- FKBP15 (FKBP prolyl isomerase family member 15)
- SRC (SRC proto-oncogene, non-receptor tyrosine kinase)
- DMTN (dematin actin binding protein)
- CTTN (cortactin)
- RHOQ (ras homolog family member Q)
- MYO5A (myosin VA)
- CORO1B (coronin 1B)
- EZR (ezrin)
- TEK (TEK receptor tyrosine kinase)
- GAS7 (growth arrest specific 7)
- ACKR2 (atypical chemokine receptor 2)
- GNG12 (G protein subunit gamma 12)
- YES1 (YES proto-oncogene 1, Src family tyrosine kinase)
- VPS18 (VPS18 core subunit of CORVET and HOPS complexes)
- PAWR (pro-apoptotic WT1 regulator)
- APC2 (APC regulator of Wnt signaling pathway 2)
- LCP1 (lymphocyte cytosolic protein 1)
- GCK (glucokinase)
- ACTA1 (actin alpha 1, skeletal muscle)
- CAPZB (capping actin protein of muscle Z-line subunit beta)
- WDR1 (WD repeat domain 1)
- RCSD1 (RCSD domain containing 1)
- WHRN (whirlin)
- ACTC1 (actin alpha cardiac muscle 1)
- AIF1 (allograft inflammatory factor 1)
- COBL (cordon-bleu WH2 repeat protein)
- VPS16 (VPS16 core subunit of CORVET and HOPS complexes)
- FMN1 (formin 1)
- GAS2 (growth arrest specific 2)
